GO term: transcription corepressor activity
Species: Escherichia coli K-12
Database: Gene Ontology annotations
Description: A transcription coregulator activity that represses or decreases the transcription of specific gene sets via binding to a DNA-binding transcription factor at a specific genomic locus, either on its own or as part of a complex. Corepressors often act by altering chromatin structure and modifications. For example, one class of transcription corepressors modifies chromatin structure through covalent modification of histones. A second class remodels the conformation of chromatin in an ATP-dependent fashion. A third class modulates interactions of DNA-bound DNA-binding transcription factors with other transcription coregulators.
Identifier: GO:0003714
Synonyms: transcription co-repressor activity
Parent terms: is a transcription coregulator activity
Child terms with annotated genes: sigma factor antagonist activity (7)
Aspect: molecular function
Evidence codes: NAS non-traceable author statement

Complexes and other annotated entities (1):
- rpoe-rsea-rseb sigma-antisigma complex: enables, NAS PMID:9159522

Further genes annotated to more specific terms (7):
- dnaJ (chaperone protein DnaJ)
- dnaK (chaperone protein DnaK)
- flgM (anti-sigma factor for FliA (sigma(28)))
- fliZ (DNA-binding transcriptional regulator FliZ)
- rsd (regulator of sigma D)
- rseA (anti-sigma-E factor RseA)
- rssB (regulator of RpoS)
